# PRDM1

Organism: Homo sapiens
Source: miEAA, miRTarBase mature

microRNAs (25):
- hsa-miR-320c
- hsa-miR-874-3p
- hsa-miR-877-3p
- hsa-miR-9-5p
- hsa-miR-30b-5p
- hsa-miR-30a-5p
- hsa-miR-140-5p
- hsa-let-7b-5p
- hsa-miR-938
- hsa-miR-101-3p
- hsa-miR-125a-3p
- hsa-miR-30c-5p
- hsa-miR-3157-3p
- hsa-miR-6886-3p
- hsa-miR-223-3p
- hsa-let-7f-5p
- hsa-let-7a-5p
- hsa-miR-30d-5p
- hsa-miR-125b-5p
- hsa-miR-374a-5p
- hsa-miR-30e-5p
- hsa-miR-129-5p
- hsa-miR-127-3p
- hsa-miR-125a-5p
- hsa-miR-222-3p
